negative regulation of G1 to G0 transition (GO:1903451)
Mus musculus, miEAA, GO Annotations indirect mature

microRNAs (1):
mmu-miR-138-5p
